# NKX2-1 (NK2 homeobox 1)

Organism: Homo sapiens
Source: ChEA3 tissue library, urinary
Content: genes co-expressed with the factor in samples of this tissue

Co-expressed genes (300):
SFTA3, KCNJ4, CPHL1P, NKX2-8, MANEAL, KDM4D, MAZ, HSPA14, TOMM40, ANKRD18EP, SUV39H1, FKBP4, NCAPD3, MDC1, GBX1, TAF5L, ZNF629, NKX2-5, DLX4, BRMS1L, ATP6V1G2-DDX39B, DMRTA2, PRMT5, ELOA, NOP14,
LAIR2, SP9, SKOR1, PRMT2IP, PARP1, NCBP2L, LBX1, ISL2, GATA4, RPL12P14, LHX2, RRP7A, PCSK6, TUBBP5, NEUROG2, CDX2, CDIPTOSP, NOS2, HMX3, RHOXF1P1, FZD9, RNF40, MRPS2, CYP4F32P, BARHL2,
ZNRF2P1, GRK6, LA16C-60H5.7, RP11-723O4.3, NKX3-2, RP11-51F16.9, PRC1, GEMIN4, CDC25A, FAM187A, C5orf34, EN2, SMC1A, POLDIP2, WDR24, RADX, OBI1, KTI12, RP11-392E22.5, CCNF, WDR77, FOXB1, DPF1, MCM2, CDK2,
ZNF689, BCOR, GATA6, RP11-345F18.1, LL22NC03-80A10.6, LINC02693, UCHL3, NOL10, DHFR, DPYSL5, ESPL1, RITA1, ALG1L9P, RP11-211N8.3, AC073464.7, RCC1, KDM5C, FBXL19, MPI, JPH3, CDRT15P1, IGF2BP1, EDC4, CDT1, FOXK2,
ULK4P3, ENPP7P7, LRRC37A11P, RP11-322N21.2, AC073135.8, CICP6, GLYCAM1, CFAP99, RP11-645C24.4, RRM1, RP1-131F15.2, BCRP1, NUP133, FOXG1, OOSP1, SLC25A1P5, MRPL42P4, POU4F1, RP11-113K21.3, TMEM191B, RPL7P60, RPL13AP7, RP5-1061H20.3, RP11-392E22.9, PYY2,
TUBB8P7, DNAAF19, RP11-955H22.2, API5, NOP2, NCAPH, KLF17P2, RP11-192I24.1, EFTUD2, FAM86KP, WHR1B, AC010642.2, RNF2P1, DCST1, KRT18P34, GUCY2EP, NCAPD2, NME2, RIMS4, NUS1P2, DEFA10P, MGAT2, RP11-456J20.1, TRPC5OS, CERS1,
RP11-23J9.3, RP13-210D15.9, UBE2O, MCFD2P1, RP11-101P17.15, GTF3C2, CMTM2, CLEC20A, OR5BA1P, CDRT15, XRCC3, PAX9, AKR1C8, CTD-2302A16.2, PA2G4, CCDC179, MT1DP, CCNQ, LY6L, NPTX1, CKB, PDZK1P1, DLX2, RP11-10K17.3, KPNB1,
DAQB-331I12.15, SSRP1, PRRT4, SAA4, OR4B2P, DFFBP1, NEURL4, RP11-475I24.9, AASDHPPT, RP11-79P5.3, FAM86EP, HDAC3, SLC35F1, CCDC175, BMS1, BCRP4, COCH, EMC9, REEP2, C11orf97, PITX3, AC016700.4, NT5C3B, NPAS1, GNPNAT1,
RP11-986G18.3, SLAIN1, AC007228.8, ST3GAL1P1, NIPA2P1, ABCB1, ZNF705D, IMPA1P1, RP11-513O17.1, MPP2, AGK, RBBP7, RP11-213G2.1, NOC2L, TP73, ETDB, DHX37, CD101, ENHO, AC003002.6, HOXD13, CD177P1, RP11-408E5.4, RP11-27I1.4, RP11-690I21.3,
CHAF1A, MCM10, EPOP, GRIFIN, GAPDHS, AL450992.6, CPSF1P1, MNX1, UOX, SMIM2, SPEN, RP11-502M1.1, MRPL36, DUXAP4, SLC25A52, NVL, RP11-385J1.3, MCM7, HMX1, CDK16, IQCC, RP11-215A19.2, RP1-172N19.1, TCOF1, OR2A14,
NUS1, RP11-527L4.9, TLX3, MAPK8IP2, RAC3, PCBP2, PDZK1, MTHFD1, SELENON, CDC45, AKR1C7P, FAM86B2, SCAMP1, TRMT112P5, PUSL1, XXBAC-BPG32J3.20, SMPDL3B, POLD1, SLFN11, C5orf67, RP11-702H23.2, CTC-459F4.6, RP11-204M4.2, ST13P5, SGO1,
EXO1, ENPP7P5, ABCB10, HNRNPA1P7, SCML2, PPP1R9B, OR6M3P, RP11-104G3.2, FANCI, HAND1, ALG10, RP11-260N14.1, RAB40AL, NOL12, RP11-265D19.6, BRSK2, ZNF705B, RRN3, SCML1, ROPN1L, SENP3, MUC22, RP11-542C16.2, LMNB2, LBR
